Organism: Mus musculus
Source: Gene Ontology annotations
Aspect: biological process
Evidence codes: IEA electronic annotation; IMP mutant phenotype; ISO sequence orthology; ISS sequence or structural similarity

Genes annotated directly (4):
- Aqp1 (aquaporin 1): involved in, IEA
- Aqp11 (aquaporin 11): involved in, ISS; IEA; ISO
- Aqp8 (aquaporin 8): involved in, IMP PMID:27256569; ISS; ISO; IEA
- Aqp9 (aquaporin 9): involved in, IEA

GO term: hydrogen peroxide transmembrane transport
The process in which H2O2 is transported across a membrane.
Identifier: GO:0080170
Synonyms: hydrogen peroxide membrane transport
Parent terms: is a transmembrane transport
